Organism: Mus musculus
Source: Mouse Genome Informatics, Mammalian Phenotype annotations of single-gene genotypes

Genes whose perturbation gives this phenotype (5):
- Nodal (nodal growth differentiation factor): Nodal<tm1Mku>/Nodal<tm1.1Mku> PMID:11311163
- Gata4 (GATA binding protein 4): Gata4<tm1Eno>/Gata4<tm1Eno> PMID:9136933
- Otx2 (orthodenticle homeobox 2): Otx2<tm1Sia>/Otx2<tm1Sia> PMID:7590242
- Smad2 (SMAD family member 2): Smad2<m1Mag>/Smad2<m1Mag> PMID:12432092
- Hgs (HGF-regulated tyrosine kinase substrate): Hgs<tm1Sor>/Hgs<tm1Sor> PMID:10364163

Phenotype: absent foregut
absence of the anterior portion of the primitive digestive tube of the embryo that lies cephalic to the junction of the yolk stalk, consists of endodermal tissue, and gives rise to the pharynx, lower respiratory system, esophagus, stomach, duodenum proximal to the biliary tract, liver, pancreas, biliary tract, and gall bladder
Identifier: MP:0012083
Synonyms: foregut agenesis; missing foregut
Parent terms: is a abnormal foregut morphology
